# negative regulation of I-kappaB kinase/NF-kappaB signaling (GO:0043124)

Organism: Mus musculus
Source: miEAA, GO Annotations indirect mature

microRNAs (117):
- mmu-miR-692
- mmu-miR-5119
- mmu-miR-3064-5p
- mmu-miR-181a-5p
- mmu-miR-363-5p
- mmu-miR-139-5p
- mmu-miR-351-5p
- mmu-miR-199a-5p
- mmu-miR-3085-3p
- mmu-miR-297b-5p
- mmu-miR-1896
- mmu-miR-466l-5p
- mmu-miR-122-5p
- mmu-miR-126a-5p
- mmu-miR-3102-3p
- mmu-miR-3470a
- mmu-miR-1198-5p
- mmu-miR-340-5p
- mmu-miR-495-3p
- mmu-miR-3110-5p
- mmu-miR-466o-3p
- mmu-miR-3089-5p
- mmu-miR-125a-5p
- mmu-miR-3082-5p
- mmu-miR-592-5p
- mmu-miR-5125
- mmu-miR-706
- mmu-miR-709
- mmu-miR-1187
- mmu-miR-1195
- mmu-miR-466d-5p
- mmu-miR-717
- mmu-miR-30e-5p
- mmu-miR-466i-5p
- mmu-miR-546
- mmu-miR-467g
- mmu-miR-129-1-3p
- mmu-miR-466p-5p
- mmu-miR-873a-5p
- mmu-miR-146a-5p
- mmu-miR-466b-3p
- mmu-miR-125b-5p
- mmu-miR-1199-5p
- mmu-miR-204-5p
- mmu-miR-3082-3p
- mmu-miR-466d-3p
- mmu-miR-675-3p
- mmu-miR-211-5p
- mmu-miR-3095-5p
- mmu-miR-539-3p
- mmu-miR-876-5p
- mmu-miR-1192
- mmu-miR-22-3p
- mmu-miR-466a-5p
- mmu-miR-466e-3p
- mmu-miR-297c-5p
- mmu-miR-1933-3p
- mmu-miR-362-5p
- mmu-miR-466k
- mmu-miR-27a-5p
- mmu-miR-217-5p
- mmu-miR-191-5p
- mmu-miR-124-3p
- mmu-miR-5135
- mmu-miR-669f-3p
- mmu-miR-669n
- mmu-miR-17-5p
- mmu-miR-3087-3p
- mmu-miR-3097-3p
- mmu-miR-466c-3p
- mmu-miR-34a-5p
- mmu-miR-15a-5p
- mmu-miR-216a-5p
- mmu-miR-324-3p
- mmu-miR-19b-3p
- mmu-miR-466p-3p
- mmu-miR-24-3p
- mmu-miR-195a-5p
- mmu-miR-466n-3p
- mmu-miR-3471
- mmu-miR-883b-3p
- mmu-miR-9-5p
- mmu-miR-466a-3p
- mmu-miR-23a-3p
- mmu-miR-129-5p
- mmu-miR-669m-3p
- mmu-miR-149-5p
- mmu-miR-7b-5p
- mmu-miR-146b-5p
- mmu-miR-875-5p
- mmu-miR-511-3p
- mmu-miR-466e-5p
- mmu-miR-665-3p
- mmu-miR-297a-5p
- mmu-miR-297b-3p
- mmu-miR-125b-1-3p
- mmu-miR-96-5p
- mmu-miR-381-3p
- mmu-miR-133a-3p
- mmu-miR-138-5p
- mmu-miR-200a-3p
- mmu-miR-155-5p
- mmu-miR-883a-3p
- mmu-miR-466f-3p
- mmu-miR-1b-5p
- mmu-miR-434-3p
- mmu-miR-759
- mmu-miR-804
- mmu-miR-758-3p
- mmu-miR-136-5p
- mmu-miR-466n-5p
- mmu-miR-466m-3p
- mmu-miR-29b-3p
- mmu-miR-3473c
- mmu-miR-694
- mmu-miR-31-5p
- mmu-miR-129-2-3p
